# Plastid chromosome

Organism: Homo sapiens
Source: Enrichr library Jensen COMPARTMENTS
Set type: proteins located in a subcellular compartment
Resource: http://compartments.jensenlab.org/

Genes (24):
ADCY10, ATP5F1E, CBS, CLPP, DNPH1, EEF1A1, HNMT, HPSE, LRBA, MATK, MT-CYB, MT-TC, MT-TF, MT-TI, MT-TN, MT-TR, MTERF1, NECTIN3, PTGIS, RPS11, RPS14, SLC27A1, UNK, YY1
